GO term: dendritic spine maintenance
Species: Sus scrofa
Database: Gene Ontology annotations
Description: The organization process that preserves a dendritic spine in a stable functional or structural state. A dendritic spine is a specialized protrusion from a neuronal dendrite and is involved in synaptic transmission.
Identifier: GO:0097062
Parent terms: is a cellular component maintenance; is a dendritic spine organization
Aspect: biological process
Evidence codes: IEA electronic annotation

Genes annotated directly (1):
- TREM2 (triggering receptor expressed on myeloid cells 2): involved in, IEA
